Relations of Homo sapiens ZNF532 in curated interaction databases, through Pathway Commons

ZNF532 interacts with BRD4 (BioGRID) [PMID 32416067]; BTG3 (IntAct) [PMID 35914814]; DCAF7 (BioGRID) [PMID 37689310]; ELAVL1 (BioGRID) [PMID 19322201]; ERBB2 (IntAct/BioGRID) [PMID 31980649]; ERBB3 (IntAct/BioGRID) [PMID 31980649]; ERBB4 (IntAct/BioGRID) [PMID 31980649]; HNRNPL (BioGRID) [PMID 28611215]; KDM5C (IntAct/BioGRID) [PMID 26496610]; KPNA4 (IntAct/BioGRID) [PMID 35044719]; MAPT (IntAct) [PMID 26402096]; MBD3 (IntAct) [PMID 25123934]; NCOR2 (IntAct) [PMID 35044719]; NLE1 (BioGRID) [PMID 37689310]; NUP43 (BioGRID) [PMID 37689310]; PRKN (BioGRID) [PMID 35256949]; RBBP4 (BioGRID) [PMID 37689310]; RBBP5 (BioGRID) [PMID 37689310]; RNF4 (BioGRID) [PMID 29180619]; SNRNP40 (BioGRID) [PMID 37689310]; VIRMA (BioGRID) [PMID 29507755]; ZMYND8 (IntAct/BioGRID) [PMID 26496610].